Disease: coenzyme Q10 deficiency disease
Species: Caenorhabditis elegans
Database: Alliance of Genome Resources disease annotations
Description: A mitochondrial metabolism disease that is characterized by a deficiency of CoQ10 resulting from reduced biosynthesis.
Identifier: DOID:0050730
Synonyms: coenzyme Q deficiency; CoQ Deficiency; primary coenzyme Q10 deficiency; primary CoQ10 deficiency; ubiquinone deficiency
Parent terms: is a mitochondrial metabolism disease; is a Ataxia; is a Muscle Weakness
Child terms with annotated genes: primary coenzyme Q10 deficiency 1 (1); primary coenzyme Q10 deficiency 2 (1); primary coenzyme Q10 deficiency 4 (1); primary coenzyme Q10 deficiency 6 (1); primary coenzyme Q10 deficiency 7 (1); primary coenzyme Q10 deficiency 8 (1); primary coenzyme Q10 deficiency 9 (1)
Evidence codes: IEA electronic annotation

Associated genes (4):
- coq-2 (4-hydroxybenzoate polyprenyltransferase, mitochondrial): implicated via orthology, IEA based on COQ2 (Sce)
- coq-5 (2-methoxy-6-polyprenyl-1,4-benzoquinol methylase, mitochondrial): implicated via orthology, IEA based on COQ5 (Sce)
- coq-8 (Atypical kinase coq-8, mitochondrial): implicated via orthology, IEA based on COQ8 (Sce), Coq8 (Dme)
- coq-4 (Ubiquinone biosynthesis protein coq-4, mitochondrial): implicated via orthology, IEA based on COQ4 (Sce)

Further genes annotated to more specific terms (3):
- clk-1 (NADPH-dependent 3-demethoxyubiquinone 3-hydroxylase, mitochondrial)
- coq-1 (All trans-polyprenyl-diphosphate synthase PDSS1)
- coq-6 (Ubiquinone biosynthesis monooxygenase COQ6, mitochondrial)
